# mating

Organism: Mus musculus
Source: miEAA, miRPathDB GO Biological process mature

microRNAs (3):
- mmu-miR-2861
- mmu-miR-503-5p
- mmu-miR-664-3p
